protein kinase 5 complex
Mus musculus, Gene Ontology annotations

A protein complex that has protein serine/threonine kinase activity; in mammals composed of catalytic subunit CDK5 and regulatory subunits CDK5R1 or CDK5R2. Contrary to its gene symbol, CDK5 is not cyclin-dependent.

Identifier: GO:0016533
Parent terms: is a serine/threonine protein kinase complex
Aspect: cellular component
Evidence codes: IEA electronic annotation; IPI physical interaction; ISO sequence orthology

Genes annotated directly (3):
- Cdk5 (cyclin dependent kinase 5): part of, IPI PMID:18325333; ISO; IEA
- Cdk5r1 (cyclin dependent kinase 5, regulatory subunit 1): part of, IPI PMID:18325333; IEA; ISO
- Cdk5r2 (cyclin dependent kinase 5, regulatory subunit 2): part of, IEA
